Organism: Homo sapiens
Source: miEAA, NPInter mature

microRNAs (257):
hsa-miR-16-1-3p hsa-miR-206 hsa-miR-4252 hsa-miR-378a-5p hsa-miR-1256 hsa-miR-219a-1-3p hsa-miR-1912-3p hsa-miR-21-3p hsa-miR-135b-3p hsa-miR-490-3p hsa-miR-4264 hsa-miR-181b-5p hsa-miR-570-3p hsa-miR-135a-5p hsa-miR-195-3p hsa-miR-181a-3p hsa-miR-520c-3p hsa-miR-3192-5p hsa-miR-526b-3p hsa-miR-200b-3p hsa-miR-4325 hsa-miR-367-3p hsa-miR-4295 hsa-miR-656-3p hsa-miR-203a-3p
hsa-miR-30b-3p hsa-miR-372-3p hsa-miR-142-3p hsa-miR-515-3p hsa-miR-30e-3p hsa-miR-520d-3p hsa-miR-5688 hsa-miR-3158-3p hsa-miR-4263 hsa-miR-373-3p hsa-miR-606 hsa-miR-548l hsa-miR-222-3p hsa-miR-381-3p hsa-miR-1179 hsa-miR-744-3p hsa-miR-4307 hsa-miR-380-3p hsa-miR-181d-5p hsa-miR-520f-3p hsa-miR-34a-3p hsa-miR-577 hsa-miR-22-3p hsa-miR-512-3p hsa-miR-149-3p
hsa-miR-130b-3p hsa-miR-302e hsa-miR-2052 hsa-miR-4299 hsa-miR-141-3p hsa-miR-1224-3p hsa-miR-3162-5p hsa-miR-607 hsa-miR-4327 hsa-miR-450b-3p hsa-miR-6838-5p hsa-miR-29c-3p hsa-miR-26b-3p hsa-miR-582-3p hsa-miR-556-3p hsa-miR-1255a hsa-miR-3163 hsa-miR-431-3p hsa-miR-497-3p hsa-miR-613 hsa-miR-105-3p hsa-miR-26a-2-3p hsa-miR-519d-3p hsa-miR-106a-3p hsa-miR-648
hsa-miR-129-2-3p hsa-miR-3146 hsa-miR-32-3p hsa-miR-4282 hsa-miR-520g-3p hsa-miR-3128 hsa-miR-520b-3p hsa-miR-4328 hsa-miR-15b-3p hsa-miR-216a-3p hsa-miR-3156-5p hsa-miR-4279 hsa-miR-218-2-3p hsa-miR-30d-3p hsa-miR-421 hsa-miR-553 hsa-miR-19a-3p hsa-miR-183-3p hsa-miR-1323 hsa-miR-92a-1-5p hsa-miR-181a-2-3p hsa-miR-520e-3p hsa-miR-96-5p hsa-miR-551b-3p hsa-miR-93-3p
hsa-miR-548c-3p hsa-miR-30a-3p hsa-miR-621 hsa-miR-216b-5p hsa-miR-516b-3p hsa-miR-802 hsa-miR-1291 hsa-miR-424-3p hsa-miR-20a-3p hsa-miR-182-3p hsa-miR-215-5p hsa-miR-548t-5p hsa-miR-196b-3p hsa-miR-1276 hsa-miR-143-3p hsa-miR-320b hsa-miR-548e-3p hsa-miR-1246 hsa-miR-342-3p hsa-miR-130a-3p hsa-miR-641 hsa-miR-548a-3p hsa-miR-200a-3p hsa-miR-7-2-3p hsa-miR-590-3p
hsa-miR-708-3p hsa-miR-18a-3p hsa-miR-15a-3p hsa-miR-192-3p hsa-miR-302b-3p hsa-miR-1-3p hsa-miR-532-3p hsa-miR-1197 hsa-miR-376a-5p hsa-miR-23a-3p hsa-miR-936 hsa-miR-4294 hsa-miR-1265 hsa-miR-126-3p hsa-miR-1283 hsa-miR-433-3p hsa-miR-20b-3p hsa-miR-1297 hsa-miR-154-3p hsa-miR-19b-2-5p hsa-miR-150-3p hsa-miR-33b-3p hsa-miR-33a-3p hsa-miR-770-5p hsa-miR-629-3p
hsa-miR-548o-3p hsa-miR-548a-5p hsa-miR-425-5p hsa-miR-23b-3p hsa-miR-4272 hsa-miR-548d-3p hsa-miR-942-5p hsa-miR-626 hsa-miR-410-3p hsa-miR-103a-2-5p hsa-miR-1301-3p hsa-miR-300 hsa-miR-485-3p hsa-miR-495-3p hsa-miR-17-3p hsa-miR-500a-3p hsa-miR-1294 hsa-miR-24-2-5p hsa-miR-576-3p hsa-miR-511-5p hsa-miR-3120-3p hsa-miR-100-5p hsa-miR-548g-3p hsa-miR-4262 hsa-miR-580-3p
hsa-miR-545-3p hsa-miR-636 hsa-miR-3133 hsa-miR-224-3p hsa-miR-520a-3p hsa-miR-320a-3p hsa-miR-1244 hsa-miR-586 hsa-miR-137-3p hsa-miR-522-3p hsa-miR-519e-3p hsa-miR-4270 hsa-miR-301b-3p hsa-miR-587 hsa-miR-302d-3p hsa-miR-107 hsa-miR-1304-5p hsa-miR-499a-3p hsa-miR-340-3p hsa-miR-9-3p hsa-miR-616-3p hsa-miR-7-1-3p hsa-miR-548x-3p hsa-miR-520h hsa-miR-92b-3p
hsa-miR-640 hsa-miR-136-3p hsa-miR-361-3p hsa-miR-589-3p hsa-miR-548b-3p hsa-miR-628-3p hsa-miR-196a-3p hsa-miR-4465 hsa-miR-2278 hsa-miR-548k hsa-miR-25-3p hsa-miR-875-3p hsa-miR-3666 hsa-miR-1537-3p hsa-miR-555 hsa-miR-330-3p hsa-miR-548p hsa-miR-181c-3p hsa-miR-23c hsa-miR-1305 hsa-miR-202-3p hsa-miR-527 hsa-miR-518a-3p hsa-miR-18b-3p hsa-miR-548n
hsa-miR-29a-3p hsa-miR-363-3p hsa-miR-4735-3p hsa-miR-335-3p hsa-miR-302c-3p hsa-miR-513c-5p hsa-miR-4429 hsa-miR-320d hsa-miR-302a-3p hsa-miR-765 hsa-miR-3164 hsa-miR-488-3p hsa-miR-454-3p hsa-miR-3143 hsa-miR-1226-3p hsa-miR-3145-3p hsa-miR-568 hsa-miR-19b-1-5p hsa-miR-514b-3p hsa-miR-138-2-3p hsa-miR-3126-3p hsa-miR-106b-3p hsa-miR-205-3p hsa-miR-320c hsa-miR-548f-3p
hsa-miR-29b-2-5p hsa-miR-4291 hsa-miR-1321 hsa-miR-543 hsa-miR-301a-3p hsa-miR-1299 hsa-miR-26a-1-3p

microRNA set: KLHL15
